Organism: Homo sapiens
Source: Harmonizome dataset GAD Gene-Disease Associations
Set type: disease
Association: gene-disease associations curated from genetic association studies
Measurement: genetic association by data aggregation from genome-wide association and other genetic association studies

Genes (81):
ABCB1, ACP1, AHCYL2, BTNL2, C3, CCL2, CCL3, CCL5, CD14, CD209, CDH13, CR1, CXCL10, CXCL8, CXCR2, CYP2E1, DUSP14, ESD, FZD5, GC, GLO1, GSTM1, GSTT1, HLA-C, HLA-DQA1,
HLA-DQB1, HLA-DRB1, IFNG, IFNGR1, IL10, IL12B, IL12RB1, IL12RB2, IL13, IL18, IL1A, IL1B, IL1R1, IL4, IL6, IRF1, IRGM, KIF3A, LTA, MBL2, NAT2, NOD2, NOS2, P2RX7, PACRG,
PARD3B, PGM1, PRKN, RAD50, SEPTIN8, SERPINA1, SFTPA1, SFTPA2, SLC11A1, SLC11A2, SLC22A4, SLC22A5, SLCO1B1, SLCO1B3, STAT1, STXBP5, TF, TGFB1, TIRAP, TLR1, TLR10, TLR2, TLR4, TLR6, TLR9,
TNF, TNFRSF1B, UBE3A, VDR, WNT5A, ZNF229

Set: tuberculosis
A primary bacterial infectious disease that is located_in lungs, located_in lymph nodes, located_in pericardium, located_in brain, located_in pleura or located_in gastrointestinal tract, has_material_basis_in Mycobacterium tuberculosis, which is transmitted_by droplets released into the air when an infected person coughs or sneezes. (Human Disease Ontology, DOID_399)
